# retina vasculature morphogenesis in camera-type eye (GO:0061299)

Organism: Homo sapiens
Source: miEAA, GO Annotations indirect mature

microRNAs (51):
hsa-miR-24-3p, hsa-miR-124-3p, hsa-miR-192-5p, hsa-miR-455-3p, hsa-miR-148a-3p, hsa-miR-493-3p, hsa-miR-3612, hsa-miR-9-5p, hsa-miR-5588-3p, hsa-miR-3664-3p, hsa-miR-181a-5p, hsa-miR-2114-5p, hsa-miR-16-5p, hsa-miR-6516-5p, hsa-miR-4768-3p, hsa-miR-6840-3p, hsa-miR-1827, hsa-miR-335-5p, hsa-miR-4433a-3p, hsa-miR-6736-3p, hsa-miR-218-5p, hsa-miR-26a-5p, hsa-miR-320a-3p, hsa-miR-4267, hsa-miR-125b-5p,
hsa-miR-152-3p, hsa-miR-186-5p, hsa-miR-338-3p, hsa-miR-4257, hsa-miR-338-5p, hsa-miR-206, hsa-miR-6804-3p, hsa-miR-4268, hsa-miR-20b-3p, hsa-let-7f-5p, hsa-miR-6086, hsa-miR-7977, hsa-miR-650, hsa-miR-199a-5p, hsa-miR-1910-3p, hsa-miR-665, hsa-miR-375-3p, hsa-miR-215-5p, hsa-miR-6499-3p, hsa-miR-29c-3p, hsa-miR-4695-5p, hsa-miR-6807-5p, hsa-miR-2467-3p, hsa-miR-1-3p, hsa-miR-6511a-5p,
hsa-miR-377-5p
